Organism: Rattus norvegicus
Source: Gene Ontology annotations
Aspect: cellular component
Evidence codes: IBA biological aspect of ancestor; IDA direct assay; IEA electronic annotation; ISO sequence orthology; ISS sequence or structural similarity

Genes annotated directly (8):
- Atp6v1g1 (ATPase H+ transporting V1 subunit G1): part of, IBA; IEA; ISO
- Atp6v1h (ATPase H+ transporting V1 subunit H): part of, IEA
- Atp6v1e1 (ATPase H+ transporting V1 subunit E1): part of, IDA PMID:32165585; IBA; ISO
- Atp6v1c1 (ATPase H+ transporting V1 subunit C1): part of, ISS; IBA
- Atp6v1b1 (ATPase H+ transporting V1 subunit B1): part of, IBA; IEA; ISO
- Atp6v1b2 (ATPase H+ transporting V1 subunit B2): part of, IDA PMID:32165585; IBA; IEA; ISO
- Atp6v1f (ATPase H+ transporting V1 subunit F): part of, ISS
- Atp6v1a (ATPase H+ transporting V1 subunit A): part of, ISO

Genes annotated directly: part of, IBA (4):
- Atp6v1c2 (ATPase H+ transporting V1 subunit C2)
- Atp6v1e2 (ATPase H+ transporting V1 subunit E2)
- Atp6v1g2 (ATPase H+ transporting V1 subunit G2)
- Atp6v1g3 (ATPase H+ transporting V1 subunit G3)

GO term: vacuolar proton-transporting V-type ATPase, V1 domain
The V1 domain of a proton-transporting V-type ATPase found in the vacuolar membrane.
Identifier: GO:0000221
Synonyms: vacuolar hydrogen ion-transporting ATPase V1 domain
Parent terms: is a proton-transporting V-type ATPase, V1 domain; part of vacuolar proton-transporting V-type ATPase complex
